tubulin binding
Homo sapiens, miEAA, miRPathDB GO Molecular function mature

microRNAs (10):
hsa-miR-103a-3p, hsa-miR-16-5p, hsa-miR-192-5p, hsa-miR-215-5p, hsa-miR-22-3p, hsa-miR-4708-3p, hsa-miR-519a-3p, hsa-miR-519b-3p, hsa-miR-519c-3p, hsa-miR-615-3p
